# decreased negative regulation of protein kinase activity

Organism: Schizosaccharomyces pombe
Source: PomBase single-locus phenotype annotations

A regulation phenotype observed in the vegetative growth phase of the life cycle in which negative regulation of a protein kinase activity occurs to a lower extent than normal.

Genes whose perturbation gives this phenotype (1):
- crb2 (DNA repair protein): crb2(BRCT-778,S666A) (amino_acid_deletion_and_mutation, Overexpression, Enzyme assay data) PMID:14739927

Identifier: FYPO:0005199
Synonyms: decreased negative regulation of protein kinase activity during vegetative growth; reduced negative regulation of protein kinase activity
Parent terms: is a abnormal regulation of catalytic activity
